Gene set: Hyperlipidemia
Species: Homo sapiens
Database: Enrichr library GeDiPNet 2023
Set type: genes associated with a disease
Resource: http://gedipnet.bicnirrh.res.in/

Genes (47):
- DGAT1 (diacylglycerol O-acyltransferase 1)
- LMX1B (LIM homeobox transcription factor 1 beta)
- NPHS1 (NPHS1 adhesion molecule, nephrin)
- ADCY3 (adenylate cyclase 3)
- TFG (trafficking from ER to golgi regulator)
- FASLG (Fas ligand)
- APOC3 (apolipoprotein C3)
- LDLR (low density lipoprotein receptor)
- APOB (apolipoprotein B)
- ABCG8 (ATP binding cassette subfamily G member 8)
- LEPR (leptin receptor)
- APOE (apolipoprotein E)
- IRS1 (insulin receptor substrate 1)
- CYP19A1 (cytochrome P450 family 19 subfamily A member 1)
- LMNA (lamin A/C)
- PPARA (peroxisome proliferator activated receptor alpha)
- APC (APC regulator of Wnt signaling pathway)
- ALB (albumin)
- PYGL (glycogen phosphorylase L)
- LPL (lipoprotein lipase)
- ADRB2 (adrenoceptor beta 2)
- RAB27A (RAB27A, member RAS oncogene family)
- ACTN4 (actinin alpha 4)
- AGL (amylo-alpha-1,6-glucosidase and 4-alpha-glucanotransferase)
- LDLRAP1 (low density lipoprotein receptor adaptor protein 1)
- DCAF17 (DDB1 and CUL4 associated factor 17)
- ZMPSTE24 (zinc metallopeptidase STE24)
- GCG (glucagon)
- GLA (galactosidase alpha)
- ADRB3 (adrenoceptor beta 3)
- MYO5A (myosin VA)
- PCSK9 (proprotein convertase subtilisin/kexin type 9)
- CFHR1 (complement factor H related 1)
- CFH (complement factor H)
- NEIL1 (nei like DNA glycosylase 1)
- GYS2 (glycogen synthase 2)
- HMBS (hydroxymethylbilane synthase)
- G6PC1 (glucose-6-phosphatase catalytic subunit 1)
- NOS3 (nitric oxide synthase 3)
- CFHR3 (complement factor H related 3)
- NPHS2 (NPHS2 stomatin family member, podocin)
- CETP (cholesteryl ester transfer protein)
- ABCG5 (ATP binding cassette subfamily G member 5)
- SLC37A4 (solute carrier family 37 member 4)
- USF1 (upstream transcription factor 1)
- PPARGC1B (PPARG coactivator 1 beta)
- LIPC (lipase C, hepatic type)
